Gene set: aortic arch 1
Species: Danio rerio
Database: FishEnrichr library Phenotype GeneRIF Predicted zscore
Set type: genes predicted for the term from their co-expression with genes already linked to it

Genes (54):
serpine1, egfra, fosl2, osr1, angptl2b, her4.2, jdp2b, mmp14a, cxcl18b, fgfr2, jun, socs3a, tfpi2, vegfd, tcf21, spry4, slit3, tbx18, ifitm1, dpt, foxc1b, ltbp3, tlr3, cyp26b1, emx3,
jag1b, mdka, egr1, tgfb3, s1pr1, hey1, ccl25b, hapln1a, stat6, timp2a, ptgs2a, cyp1c1, fabp7a, tgfb1a, calcrla, il6st, pdgfrb, meis1b, sfrp2, sdc4, angptl1a, itgb1a, vegfaa, smad3a, lama5,
cnn2, wnt3, fosab, mmp2
